Organism: Rattus norvegicus
Source: Alliance of Genome Resources disease annotations
Evidence codes: IEA electronic annotation

Associated genes (1):
- Stat3 (signal transducer and activator of transcription 3): implicated via orthology, IEA based on STAT3 (Hsa)

Disease: infantile onset multisystem autoimmune disease 1
An infantile onset multisystem autoimmune disease characterized by early childhood onset of a spectrum of autoimmune disorders affecting multiple organs that has material basis in heterozygous gain of function mutation in the STAT3 gene on chromosome 17q21.
Identifier: DOID:0061160
Synonyms: ADMIO1; STAT3-related early-onset multisystem autoimmune disease
Parent terms: is a autosomal dominant disease; is a infantile onset multisystem autoimmune disease
